Organism: Caenorhabditis elegans
Source: Alliance of Genome Resources curated wild-type expression (part 1 of 2)

Genes expressed here (633):
- aagr-3: (Nematoda Life Stage, in situ reporter) PMID:15338614
- aak-2: (Nematoda Life Stage, in situ reporter) PMID:18408008
- aakg-4: (Nematoda Life Stage, in situ reporter) PMID:24516399
- aakg-5: (Nematoda Life Stage, in situ reporter) PMID:24516399
- aat-1: (Nematoda Life Stage, in situ reporter) PMID:15338614
- abi-1: (Nematoda Life Stage, immunohistochemistry) PMID:19168673
- abl-1: (Nematoda Life Stage, in situ reporter) PMID:17612406
- abts-1: (Nematoda Life Stage, in situ reporter) PMID:15338614
- acc-1: (Nematoda Life Stage, in situ reporter) PMID:26705699
- acl-8: (Nematoda Life Stage, in situ reporter) PMID:15338614
- acr-12: (Nematoda Life Stage, in situ reporter) PMID:15990870
- acr-14: (Nematoda Life Stage, in situ reporter) PMID:15780142
- acr-15: (Nematoda Life Stage, in situ reporter) PMID:17081982
- acr-18: (Nematoda Life Stage, in situ reporter) PMID:23577128
- acr-21: (Nematoda Life Stage, in situ reporter) PMID:22119902
- acr-5: (Nematoda Life Stage, in situ reporter) PMID:15338614
- acr-8: (Nematoda Life Stage, in situ reporter) PMID:15917232
- acy-2: (Nematoda Life Stage, in situ reporter) PMID:9724641
- add-1: (Nematoda Life Stage, in situ reporter) PMID:15338614
- adr-1: (Nematoda Life Stage, in situ reporter) PMID:32314960
- ags-3: (Nematoda Life Stage, in situ reporter) PMID:18629017
- aldo-1: (Nematoda Life Stage, in situ reporter) PMID:15338614
- aman-1: (Nematoda Life Stage, in situ reporter) PMID:15338614
- ampd-1: (Nematoda Life Stage, in situ reporter) PMID:15338614
- amph-1: (Nematoda Life Stage, in situ reporter) PMID:15338614
- anat-1: (Nematoda Life Stage, in situ reporter) PMID:15338614
- angl-1: (Nematoda Life Stage, in situ reporter) PMID:28108553
- apb-1: (Nematoda Life Stage, in situ reporter) PMID:15338614
- apl-1: (Nematoda Life Stage, in situ reporter) PMID:21307258; (Nematoda Life Stage, in situ reporter) PMID:20862215
- apm-3: (Nematoda Life Stage, in situ reporter) PMID:15338614
- arf-1: (Nematoda Life Stage, in situ reporter) PMID:15338614
- arl-1: (Nematoda Life Stage, in situ reporter) PMID:15338614
- arl-8: (Nematoda Life Stage, in situ reporter) PMID:15338614
- arr-1: (Nematoda Life Stage, in situ reporter) PMID:15338614
- asic-1: (Nematoda Life Stage, in situ reporter) PMID:36200489
- asna-1: (Nematoda Life Stage, in situ reporter) PMID:15338614
- atg-13: (Nematoda Life Stage, in situ reporter) PMID:11997343
- atg-18: (Nematoda Life Stage, in situ reporter) PMID:15338614
- atg-2: (Nematoda Life Stage, in situ reporter) PMID:15338614
- atp-2: (Nematoda Life Stage, in situ reporter) PMID:15338614
- avr-14: (Nematoda Life Stage, in situ reporter) PMID:10716995; (Nematoda Life Stage, in situ reporter) PMID:26156999
- bam-2: (Nematoda Life Stage, in situ reporter) PMID:14551437
- bar-1: (Nematoda Life Stage, in situ reporter) PMID:15282167
- baz-2: (Nematoda Life Stage, in situ reporter) PMID:10850666; (Nematoda Life Stage, in situ reporter)
- bcat-1: (Nematoda Life Stage, in situ reporter) PMID:15338614
- bec-1 (Beclin homolog): (Nematoda Life Stage, in situ reporter) PMID:15338614; (Nematoda Life Stage, in situ reporter) PMID:17327275
- bli-4: (Nematoda Life Stage, in situ reporter) PMID:7774813
- blmp-1: (Nematoda Life Stage, in situ reporter) PMID:21177963
- bltp-2: (Nematoda Life Stage, in situ reporter) PMID:15338614
- bltp-3B (Chorein N-terminal domain-containing protein): (Nematoda Life Stage, in situ reporter) PMID:15338614
- bris-1: (Nematoda Life Stage, in situ reporter) PMID:15338614
- C01G6.4: (Nematoda Life Stage, in situ reporter) PMID:17612406
- C03A3.2: (Nematoda Life Stage, in situ reporter) PMID:15338614
- C08B6.8: (Nematoda Life Stage, in situ reporter) PMID:15338614
- C09E9.1: (Nematoda Life Stage, in situ reporter) PMID:15338614
- C17H11.6: (Nematoda Life Stage, in situ reporter) PMID:15338614
- C18F10.7: (Nematoda Life Stage, in situ reporter) PMID:15338614
- C29H12.2: (Nematoda Life Stage, in situ reporter) PMID:15338614
- C30F12.2: (Nematoda Life Stage, in situ reporter) PMID:15338614
- C33D9.6: (Nematoda Life Stage, in situ reporter) PMID:23530068
- C35D10.12: (Nematoda Life Stage, in situ reporter) PMID:15338614
- C50D2.2: (Nematoda Life Stage, in situ reporter) PMID:15338614
- cam-1: (Nematoda Life Stage, in situ reporter) PMID:17942487
- cap-1: (Nematoda Life Stage, in situ reporter) PMID:15338614
- cash-1 (Striatin N-terminal domain-containing protein): (Nematoda Life Stage, in situ reporter) PMID:15338614
- casy-1: (Nematoda Life Stage, in situ reporter) PMID:15338614
- cbpl-1 (Cortactin-binding protein-2 N-terminal domain-containing protein): (Nematoda Life Stage, in situ reporter) PMID:15338614
- cca-1: (Nematoda Life Stage, in situ reporter) PMID:15338614
- cct-1: (Nematoda Life Stage, in situ reporter) PMID:9434769
- cct-7: (Nematoda Life Stage, in situ reporter) PMID:15338614
- cdc-25.2: (Nematoda Life Stage, in situ reporter) PMID:15338614
- cdgs-1: (Nematoda Life Stage, in situ reporter) PMID:15338614
- cdh-4: (Nematoda Life Stage, in situ reporter) PMID:18328472
- cdk-4: (Nematoda Life Stage, in situ reporter) PMID:10518501
- ced-1: (Nematoda Life Stage, in situ reporter) PMID:11163239
- ceh-13: (Nematoda Life Stage, in situ reporter) PMID:11820809; (Nematoda Life Stage, immunohistochemistry) PMID:10068646
- ceh-20: (Nematoda Life Stage, in situ reporter) PMID:15750187; (Nematoda Life Stage, in situ reporter) PMID:19643105
- ceh-48: (Nematoda Life Stage, in situ reporter) PMID:15338614
- ceh-6: (Nematoda Life Stage, immunohistochemistry) PMID:11171402
- ceh-74: (Nematoda Life Stage, in situ reporter) PMID:15338614
- ceh-88: (Nematoda Life Stage, in situ reporter) PMID:15338614
- cest-31: (Nematoda Life Stage, in situ reporter) PMID:15338614
- ckr-1: (Nematoda Life Stage, in situ reporter) PMID:35139370; (Nematoda Life Stage, in situ reporter) PMID:34766905
- ckr-2: (Nematoda Life Stage, in situ reporter) PMID:34766905
- clec-38: (Nematoda Life Stage, in situ reporter) PMID:18434533
- clh-6: (Nematoda Life Stage, in situ reporter) PMID:15338614
- cls-1: (Nematoda Life Stage, in situ reporter) PMID:15338614
- cmk-1: (Nematoda Life Stage, in situ reporter) PMID:15338614
- cnd-1: (Nematoda Life Stage, in situ reporter) PMID:10976055
- cnnm-3: (Nematoda Life Stage, in situ reporter) PMID:15338614
- cnx-1: (Nematoda Life Stage, in situ reporter) PMID:15338614
- copd-1: (Nematoda Life Stage, in situ reporter) PMID:15338614
- cox-11: (Nematoda Life Stage, in situ reporter) PMID:15338614
- cpx-1: (Nematoda Life Stage, in situ reporter) PMID:21215631; (Nematoda Life Stage, in situ reporter) PMID:21215634
- crh-2: (Nematoda Life Stage, in situ reporter) PMID:15338614
- cts-1: (Nematoda Life Stage, in situ reporter) PMID:15338614
- cul-5: (Nematoda Life Stage, in situ reporter) PMID:15338614
- cwc-15: (Nematoda Life Stage, in situ reporter) PMID:15338614
- cwn-1: (Nematoda Life Stage, in situ reporter) PMID:23879250; (Nematoda Life Stage, in situ reporter) PMID:16930586
- cwn-2: (Nematoda Life Stage, in situ reporter) PMID:16930586; (Nematoda Life Stage, in situ reporter) PMID:20711352
- cyd-1: (Nematoda Life Stage, in situ reporter) PMID:10518501
- cyk-4: (Nematoda Life Stage, in situ reporter) PMID:15338614
- cyn-16: (Nematoda Life Stage, in situ reporter) PMID:11847225
- cysl-1: (Nematoda Life Stage, in situ reporter) PMID:22405203
- D2007.2: (Nematoda Life Stage, in situ reporter) PMID:15338614
- daf-1: (Nematoda Life Stage, in situ reporter) PMID:10887089
- daf-12: (Nematoda Life Stage, in situ reporter) PMID:10859169
- daf-3: (Nematoda Life Stage, in situ reporter) PMID:9334330
- daf-31: (Nematoda Life Stage, in situ reporter) PMID:15338614
- daf-4: (Nematoda Life Stage, in situ reporter) PMID:10887089
- daf-41: (Nematoda Life Stage, in situ reporter) PMID:15338614; (Nematoda Life Stage, in situ reporter) PMID:25830239
- ddr-1: (Nematoda Life Stage, in situ reporter) PMID:23147028
- ddr-2: (Nematoda Life Stage, in situ reporter) PMID:23147028; (Nematoda Life Stage, in situ reporter) PMID:15338614
- ddx-17: (Nematoda Life Stage, in situ reporter) PMID:15338614
- del-1: (Nematoda Life Stage, in situ reporter) PMID:15338614
- denn-4: (Nematoda Life Stage, in situ reporter) PMID:15338614
- dgk-1: (Nematoda Life Stage, in situ reporter) PMID:10677040; (Nematoda Life Stage, in situ reporter) PMID:15338614
- dgk-4: (Nematoda Life Stage, in situ reporter) PMID:15338614
- dhhc-4: (Nematoda Life Stage, in situ reporter) PMID:15338614
- dip-2: (larva Ce, in situ reporter) PMID:30396999; (adult Ce, in situ reporter) PMID:30396999; 2 more
- djr-1.2: (Nematoda Life Stage, in situ reporter) PMID:15338614
- dlat-1: (Nematoda Life Stage, in situ reporter) PMID:15338614
- dlc-1: (Nematoda Life Stage, in situ reporter) PMID:15338614
- dmd-6: (Nematoda Life Stage, in situ reporter) PMID:23586691
- dnc-5: (Nematoda Life Stage, in situ reporter) PMID:15338614
- dnj-9: (Nematoda Life Stage, in situ reporter) PMID:15338614
- dog-1: (Nematoda Life Stage, in situ reporter) PMID:15338614
- dop-1: (Nematoda Life Stage, in situ reporter) PMID:32468214; (Nematoda Life Stage, in situ reporter) PMID:22629462; 1 more
- dop-3: (Nematoda Life Stage, in situ reporter) PMID:32468214; (Nematoda Life Stage, in situ reporter) PMID:15378064
- dre-1 (F-box domain-containing protein;F-box protein dre-1): (Nematoda Life Stage, in situ reporter) PMID:17336909
- dsh-1: (Nematoda Life Stage, in situ reporter) PMID:21912529; (Nematoda Life Stage, in situ reporter) PMID:15338614
- dsh-2: (Nematoda Life Stage, in situ reporter) PMID:15338614
- dyb-1: (Nematoda Life Stage, in situ reporter) PMID:22131396
- dyn-1 (Dynamin): (Nematoda Life Stage, in situ reporter) PMID:15338614
- dys-1: (Nematoda Life Stage, in situ reporter) PMID:15338614
- E02D9.1: (Nematoda Life Stage, in situ reporter) PMID:15338614
- eak-7: (Nematoda Life Stage, in situ reporter) PMID:15338614
- eat-17: (Nematoda Life Stage, in situ reporter) PMID:15338614
- eat-6: (Nematoda Life Stage, in situ reporter) PMID:20442779
- efhd-1: (Nematoda Life Stage, in situ reporter) PMID:15338614
- egl-19: (Nematoda Life Stage, in situ reporter) PMID:9321386; (Nematoda Life Stage, in situ reporter) PMID:15338614
- egl-20: (L1 larva Ce, in situ reporter) PMID:30106379
- egl-21: (Nematoda Life Stage, in situ reporter) PMID:12657671
- egl-3: (Nematoda Life Stage, immunohistochemistry) PMID:11717360; (Nematoda Life Stage, in situ reporter) PMID:15338614
- egl-30 (Guanine nucleotide-binding protein subunit alpha): (Nematoda Life Stage, in situ reporter) PMID:10571228
- egl-4 (cGMP-dependent protein kinase;cGMP-dependent protein kinase egl-4): (Nematoda Life Stage, in situ reporter) PMID:12571101; (Nematoda Life Stage, in situ reporter) PMID:12495624; 1 more
- egl-46: (Nematoda Life Stage, in situ reporter) PMID:12954713; (Nematoda Life Stage, in situ reporter) PMID:11274062
- egl-8 (1-phosphatidylinositol 4,5-bisphosphate phosphodiesterase;1-phosphatidylinositol 4,5-bisphosphate phosphodiesterase beta egl-8;Phosphoinositide phospholipase C): (Nematoda Life Stage, in situ reporter) PMID:10571228
- eif-1: (Nematoda Life Stage, in situ reporter) PMID:15338614
- eif-2Bepsilon: (Nematoda Life Stage, in situ reporter) PMID:15338614
- eif-2gamma: (Nematoda Life Stage, in situ reporter) PMID:15338614
- eif-3.L: (Nematoda Life Stage, in situ reporter) PMID:15338614
- elt-1: (Nematoda Life Stage, in situ reporter) PMID:16303852
- enol-1 (Enolase): (Nematoda Life Stage, in situ reporter) PMID:15338614
- enu-3.1: (Nematoda Life Stage, in situ reporter) PMID:21295567
- eor-1: (Nematoda Life Stage, in situ reporter) PMID:21177963
- erd-2.1: (Nematoda Life Stage, in situ reporter) PMID:15338614
- erfa-3: (Nematoda Life Stage, in situ reporter) PMID:15338614
- erp-44.1: (Nematoda Life Stage, in situ reporter) PMID:15338614
- exc-7 (RRM domain-containing protein): (newly molted young adult hermaphrodite Ce, expression assay) PMID:32550450
- F08G12.1: (Nematoda Life Stage, in situ reporter) PMID:17612406
- F23H11.4: (Nematoda Life Stage, in situ reporter) PMID:16049479
- F26A1.7: (Nematoda Life Stage, in situ reporter) PMID:15338614
- F33H2.3: (Nematoda Life Stage, in situ reporter) PMID:15338614
- F34H10.4: (Nematoda Life Stage, in situ reporter) PMID:15338614
- F35A5.8: (Nematoda Life Stage, in situ reporter) PMID:15338614
- F35D11.3: (Nematoda Life Stage, in situ reporter) PMID:15338614
- F36D4.5: (Nematoda Life Stage, in situ reporter) PMID:15338614
- F37H8.5: (Nematoda Life Stage, in situ reporter) PMID:15338614
- F53B1.2: (Nematoda Life Stage, in situ reporter) PMID:15338614
- F53E4.1: (Nematoda Life Stage, in situ reporter) PMID:15338614
- F56C9.10: (Nematoda Life Stage, in situ reporter) PMID:15338614
- fath-1: (Nematoda Life Stage, in situ reporter) PMID:15338614
- fdx-2: (Nematoda Life Stage, in situ reporter) PMID:15338614
- feh-1: (Nematoda Life Stage, in situ reporter) PMID:11896189
- flp-18: (Nematoda Life Stage, in situ reporter) PMID:15338614
- fmi-1: (Nematoda Life Stage, in situ reporter) PMID:20876647
- fos-1: (Nematoda Life Stage, in situ reporter) PMID:17244357
- fozi-1: (Nematoda Life Stage, immunohistochemistry) PMID:17138663
- frl-1: (Nematoda Life Stage, in situ reporter) PMID:15338614
- frm-2: (Nematoda Life Stage, in situ reporter) PMID:15338614
- fubl-1: (Nematoda Life Stage, in situ reporter) PMID:15338614
- gab-1: (Nematoda Life Stage, in situ reporter) PMID:22087002
- gar-2: (Nematoda Life Stage, in situ reporter) PMID:11032868
- gbas-1: (Nematoda Life Stage, in situ reporter) PMID:26659249
- gcc-1: (Nematoda Life Stage, in situ reporter) PMID:15338614
- gcy-28: (Nematoda Life Stage, in situ reporter) PMID:16547101
- gid-1: (Nematoda Life Stage, in situ reporter) PMID:15338614
- gid-8: (Nematoda Life Stage, in situ reporter) PMID:15338614
- glb-10 (Globin domain-containing protein): (Nematoda Life Stage, in situ reporter) PMID:18844991
- glb-13: (Nematoda Life Stage, in situ reporter) PMID:18844991
- glb-17: (Nematoda Life Stage, in situ reporter) PMID:18844991
- glb-18: (Nematoda Life Stage, in situ reporter) PMID:18844991; (Nematoda Life Stage, in situ reporter) PMID:15338614
- glb-20: (Nematoda Life Stage, in situ reporter) PMID:18844991
- glb-21: (Nematoda Life Stage, in situ reporter) PMID:18844991
- glb-22: (Nematoda Life Stage, in situ reporter) PMID:18844991
- glb-23: (Nematoda Life Stage, in situ reporter) PMID:18844991
- glb-24 (Globin domain-containing protein): (Nematoda Life Stage, in situ reporter) PMID:18844991
- glb-25: (Nematoda Life Stage, in situ reporter) PMID:18844991
- glb-27: (Nematoda Life Stage, in situ reporter) PMID:18844991
- glb-28: (Nematoda Life Stage, in situ reporter) PMID:18844991
- glb-29: (Nematoda Life Stage, in situ reporter) PMID:18844991
- glb-3: (Nematoda Life Stage, in situ reporter) PMID:18844991
- glb-30: (Nematoda Life Stage, in situ reporter) PMID:18844991
- glb-32: (Nematoda Life Stage, in situ reporter) PMID:18844991
- glb-33 (G-protein coupled receptors family 1 profile domain-containing protein): (Nematoda Life Stage, in situ reporter) PMID:18844991
- glb-4: (Nematoda Life Stage, in situ reporter) PMID:18844991
- glb-5: (Nematoda Life Stage, in situ reporter) PMID:18844991
- glb-6: (Nematoda Life Stage, in situ reporter) PMID:18844991
- glb-9 (Globin domain-containing protein;Globin-like protein 9): (Nematoda Life Stage, in situ reporter) PMID:18844991
- glp-1: (Nematoda Life Stage, in situ reporter) PMID:18599512; (Nematoda Life Stage, in situ reporter) PMID:23305862
- gly-12: (Nematoda Life Stage, in situ reporter) PMID:15338614
- gnrr-1: (Nematoda Life Stage, in situ reporter) PMID:19543383
- got-1.2: (Nematoda Life Stage, in situ reporter) PMID:15338614
- gpa-12: (Nematoda Life Stage, in situ reporter) PMID:14657363
- gpa-7: (Nematoda Life Stage, in situ reporter) PMID:15338614
- gpdh-2: (Nematoda Life Stage, in situ reporter) PMID:15338614
- gpn-1: (Nematoda Life Stage, in situ reporter) PMID:16677626
- grd-7: (Nematoda Life Stage, in situ reporter) PMID:10523520
- grk-2: (Nematoda Life Stage, immunohistochemistry) PMID:15157420
- gsp-2: (Nematoda Life Stage, in situ reporter) PMID:15338614
- gtf-2H4: (Nematoda Life Stage, in situ reporter) PMID:15338614
- haly-1: (Nematoda Life Stage, in situ reporter) PMID:15338614
- ham-3 (SWI/SNF chromatin-remodeling accessory subunit 1): (Nematoda Life Stage, in situ reporter) PMID:15338614
- hel-1: (Nematoda Life Stage, in situ reporter) PMID:15338614
- hex-1: (Nematoda Life Stage, in situ reporter) PMID:15338614
- hinf-1: (Nematoda Life Stage, in situ reporter) PMID:15338614
- his-71: (Nematoda Life Stage, in situ reporter) PMID:15338614
- hlh-13: (L3 larva Ce, in situ reporter) PMID:19103192; (L3 larva Ce, in situ reporter) PMID:25340742; 4 more
- hlh-17: (Nematoda Life Stage, in situ reporter) PMID:18508862
- hlh-30: (Nematoda Life Stage, in situ reporter) PMID:15338614
- hmg-11: (Nematoda Life Stage, in situ reporter) PMID:15338614
- hosl-1: (Nematoda Life Stage, in situ reporter) PMID:15338614
- hpo-11: (Nematoda Life Stage, in situ reporter) PMID:15338614
- hpo-30: (Nematoda Life Stage, in situ reporter) PMID:29950505
- hrg-13: (Nematoda Life Stage, in situ reporter) PMID:15338614
- hrpu-2: (Nematoda Life Stage, in situ reporter) PMID:29217678
- hsp-16.21: (Nematoda Life Stage, in situ reporter) PMID:12606046
- ida-1: (Nematoda Life Stage, in situ reporter) PMID:11086294
- ifa-3: (Nematoda Life Stage, in situ reporter) PMID:11427699
- ife-4: (Nematoda Life Stage, in situ reporter) PMID:15338614
- ins-11 (B-chain-like peptide): (Nematoda Life Stage, in situ reporter) PMID:11274053
- ins-18: (Nematoda Life Stage, in situ reporter) PMID:11274053
- ins-21: (Nematoda Life Stage, in situ reporter) PMID:11274053
- ins-4 (putative insulin-like peptide beta-type 1): (Nematoda Life Stage, in situ reporter) PMID:23665919
- inx-10: (Nematoda Life Stage, in situ reporter) PMID:12064609
- ipla-6: (Nematoda Life Stage, in situ reporter) PMID:15338614
- isp-1 (Cytochrome b-c1 complex subunit Rieske, mitochondrial): (Nematoda Life Stage, in situ reporter) PMID:15338614
- K09A9.6: (Nematoda Life Stage, in situ reporter) PMID:15338614
- kal-1: (Nematoda Life Stage, in situ reporter) PMID:11983919; (Nematoda Life Stage, in situ reporter) PMID:11493519
- kcc-2: (Nematoda Life Stage, in situ reporter) PMID:19675228
- kcnl-1: (Nematoda Life Stage, expression assay) PMID:33536214
- kcnl-2 (Calmodulin-binding domain-containing protein): (Nematoda Life Stage, in situ reporter) PMID:24040423
- kdin-1: (Nematoda Life Stage, in situ reporter) PMID:15338614
- kel-3: (Nematoda Life Stage, in situ reporter) PMID:15338614
- kin-1: (Nematoda Life Stage, in situ reporter) PMID:15338614
- kin-19: (Nematoda Life Stage, in situ reporter) PMID:15338614
- klc-2: (Nematoda Life Stage, in situ reporter) PMID:15338614
- klp-13 (Kinesin-like protein): (Nematoda Life Stage, in situ reporter) PMID:15338614
- klp-20: (Nematoda Life Stage, in situ reporter) PMID:15338614
- klp-4: (Nematoda Life Stage, in situ reporter) PMID:22855524; (Nematoda Life Stage, in situ reporter) PMID:15338614
- kvs-1: (Nematoda Life Stage, in situ reporter) PMID:12533541
- lag-2: (Nematoda Life Stage, in situ reporter) PMID:21596897
- ldh-1: (Nematoda Life Stage, in situ reporter) PMID:15338614
- lect-2: (L3 larva Ce, in situ reporter) PMID:27705746; (L4 larva Ce, in situ reporter) PMID:27705746
- let-19: (Nematoda Life Stage, in situ reporter) PMID:15338614
- let-418: (Nematoda Life Stage, in situ reporter) PMID:11076750
- let-60: (Nematoda Life Stage, in situ reporter) PMID:9533963
- let-7: (Nematoda Life Stage, in situ reporter) PMID:23599497
- let-92: (Nematoda Life Stage, in situ reporter) PMID:15338614
- lev-1: (Nematoda Life Stage, in situ reporter) PMID:15280391
- lgc-37: (Nematoda Life Stage, in situ reporter) PMID:22087002
- lgc-46: (Nematoda Life Stage, in situ reporter) PMID:28317880
- lgc-55 (Ligand-Gated ion Channel): (Nematoda Life Stage, in situ reporter) PMID:22119902
- lgc-57: (Nematoda Life Stage, in situ reporter)
- lgg-1: (Nematoda Life Stage, in situ reporter) PMID:15338614; (Nematoda Life Stage, in situ reporter) PMID:17327275
- lhpp-1: (Nematoda Life Stage, in situ reporter) PMID:15338614
- lin-10: (Nematoda Life Stage, in situ reporter) PMID:15338614
- lin-11: (Nematoda Life Stage, in situ reporter) PMID:12736204; (Nematoda Life Stage, in situ reporter) PMID:18950616
- lin-12: (Nematoda Life Stage, in situ reporter) PMID:23305862
- lin-13: (Nematoda Life Stage, in situ reporter) PMID:15338614
- lin-14: (Nematoda Life Stage, immunohistochemistry) PMID:2922060
- lin-24: (Nematoda Life Stage, in situ reporter) PMID:15338614
- lin-29: (Nematoda Life Stage, immunohistochemistry) PMID:9986728
- lin-36: (Nematoda Life Stage, in situ reporter) PMID:10393123
- lin-39 (Homeobox protein lin-39): (Nematoda Life Stage, in situ reporter) PMID:16782085; (Nematoda Life Stage, in situ reporter) PMID:21177963; 1 more
- lin-41: (Nematoda Life Stage, in situ reporter) PMID:23599497
- lis-1: (Nematoda Life Stage, in situ reporter) PMID:16996038
- lmtr-2: (Nematoda Life Stage, in situ reporter) PMID:15338614
- lnp-1: (Nematoda Life Stage, in situ reporter) PMID:18279315
- lron-9: (Nematoda Life Stage, in situ reporter) PMID:22138642
- lrp-2: (Nematoda Life Stage, in situ reporter) PMID:15338614
- lurp-1: (Nematoda Life Stage, in situ reporter) PMID:15338614
- M03E7.1 (Major sperm protein): (Nematoda Life Stage, in situ reporter) PMID:15338614
- M106.3 (Prostaglandin reductase 2): (Nematoda Life Stage, in situ reporter) PMID:15338614
- mab-5: (Nematoda Life Stage, in situ reporter) PMID:21177963
- madd-4: (Nematoda Life Stage, in situ reporter) PMID:22014523; (Nematoda Life Stage, in situ reporter) PMID:15338614
- maea-1: (Nematoda Life Stage, in situ reporter) PMID:15338614
- mai-2: (Nematoda Life Stage, in situ reporter) PMID:15338614
- mbl-1: (Nematoda Life Stage, in situ reporter) PMID:31322498
- mctp-1: (Nematoda Life Stage, in situ reporter) PMID:32650044
- mdl-1: (Nematoda Life Stage, in situ reporter) PMID:21177963; (Nematoda Life Stage, in situ reporter) PMID:9764821
- mdt-15: (Nematoda Life Stage, in situ reporter) PMID:15338614
- mec-12: (Nematoda Life Stage, in situ reporter) PMID:15338614; (Nematoda Life Stage, in situ reporter) PMID:17612406
- mec-15: (Nematoda Life Stage, in situ reporter) PMID:32467239; (Nematoda Life Stage, in situ reporter) PMID:23527112
- mec-5: (Nematoda Life Stage, in situ reporter) PMID:15338614
- mec-6: (Nematoda Life Stage, in situ reporter) PMID:12478294
- mec-9: (Nematoda Life Stage, in situ reporter) PMID:8562083
- memo-1: (L4 larva Ce, in situ reporter) PMID:28085666
- metl-1: (Nematoda Life Stage, in situ reporter) PMID:15338614
- mfb-1: (Nematoda Life Stage, in situ reporter) PMID:15338614
- mfsd-6: (Nematoda Life Stage, in situ reporter) PMID:15338614
- mig-1: (Nematoda Life Stage, in situ reporter) PMID:17612406
- mig-10 (Abnormal cell migration protein 10): (Nematoda Life Stage, in situ reporter) PMID:24553288
- mig-13: (Nematoda Life Stage, in situ reporter) PMID:10412978; (Nematoda Life Stage, in situ reporter) PMID:17612406
- mig-38 (Abnormal cell migration protein 38): (Nematoda Life Stage, in situ reporter) PMID:15338614
- miz-1: (Nematoda Life Stage, in situ reporter) PMID:15338614
- mnm-2: (Nematoda Life Stage, in situ reporter) PMID:17916347
- mod-1: (Nematoda Life Stage, in situ reporter) PMID:11100728; (Nematoda Life Stage, in situ reporter) PMID:22491324; 2 more
- mom-2 (Protein mom-2): (Nematoda Life Stage, in situ reporter) PMID:23879250; (Nematoda Life Stage, in situ reporter) PMID:15369677; 1 more
- mrp-6: (Nematoda Life Stage, in situ reporter) PMID:15338614
- mstr-1: (Nematoda Life Stage, in situ reporter) PMID:15338614
- mua-6 (Intermediate filament protein ifa-2): (Nematoda Life Stage, in situ reporter) PMID:12204276

Structure: ventral cord neuron
neuron with cell body associated with the ventral nerve cord.
Identifier: WBbt:0005300
Parent terms: is a somatic neuron
Child terms with annotated genes: AS10 (30); AS9 (30); AS8 (31); AS7 (32); AS6 (32); AS5 (33); AS4 (33); AS3 (32); AS2 (33); VD11 (36); VD10 (35); VD9 (35); VD8 (35); VD7 (35); VD6 (36); VD5 (36); VD4 (35); VD3 (35); VB11 (36); VB10 (36); VB9 (37); VB8 (37); VB7 (38); VB6 (37); VB5 (39); VB4 (39); VB3 (37); VA11 (44); VA10 (35); VA9 (35); VA8 (36); DD5 (38); DD4 (38); DD3 (40); DD2 (39); DB7 (38); DB6 (37); DB5 (39); DB4 (38); DB3 (38); DA7 (36); VA7 (36); DA6 (35); VA6 (36); DA5 (37); VA5 (36); DA4 (38); VA4 (35); DA3 (37); VA3 (32); DA2 (35); VA2 (36); VC neuron (76); CP neuron (14); CA neuron (4)
